combined oxidative phosphorylation defect type 14
Homo sapiens, GenCC gene-disease validity submissions

Identifier: MONDO:0013986

Genes (1):
- FARS2 (phenylalanyl-tRNA synthetase 2, mitochondrial): moderate (autosomal recessive, Ambry Genetics); strong (autosomal recessive, Labcorp Genetics (formerly Invitae)) PMID:22499341 PMID:22833457; supportive (autosomal recessive, Orphanet) PMID:22499341
